GO0045109 intermediate filament organization
Rattus norvegicus, miEAA, miRWalk GO mature

microRNAs (15):
rno-miR-92a-3p, rno-miR-138-5p, rno-let-7b-5p, rno-miR-338-3p, rno-miR-382-5p, rno-let-7d-3p, rno-let-7a-5p, rno-let-7b, rno-miR-223-3p, rno-miR-185-5p, rno-miR-129-5p, rno-let-7i, rno-miR-320-3p, rno-let-7i-5p, rno-let-7c-5p
